# Hyperorality

Organism: Homo sapiens
Source: Harmonizome dataset DisGeNET Gene-Phenotype Associations
Set type: phenotype
Association: gene-phenotype associations curated from genetic association studies
Measurement: genetic association by data aggregation from genome-wide association and other genetic association studies

A tendency or compulsion to examine objects by mouth. (Human Phenotype Ontology, HP_0000710)

Genes (10):
VCP, MAPT, GRN, C9orf72, TMEM106B, CHMP2B, TREM2, PSEN1, SHANK3, SQSTM1

Link: https://www.disgenet.org/browser/0/1/0/C1838320
